mitral valve stenosis
Xenopus tropicalis, Alliance of Genome Resources disease annotations

A mitral valve disease that is characterized by the narrowing of the orifice of the mitral valve of the heart.

Identifier: DOID:1754
Synonyms: mitral stenoses; mitral stenosis; mitral valve stenoses
Parent terms: is a mitral valve disease
Evidence codes: IEA electronic annotation

Associated genes (1):
- il10 (interleukin 10): marker via orthology, IEA based on IL10 (Hsa)
